Organism: Homo sapiens
Source: miEAA, GO Annotations indirect mature

microRNAs (2):
hsa-miR-652-3p, hsa-miR-96-5p

microRNA set: cellular response to lipid hydroperoxide (GO:0071449)
